Disease: Grammar-specific speech disorder
Species: Homo sapiens
Database: DisGeNET, all sources
UMLS: C4024956
Class: Disease or Syndrome

Score 0.1 to 0.3 (10):
BPTF, GRN, MAPT, PSEN1, VCP, CHMP2B, TREM2, TMEM106B, FOXP2, C9orf72
